olfactory nerve maturation (GO:0021630)
Homo sapiens, miEAA, GO Annotations indirect mature

microRNAs (116):
- hsa-miR-10a-5p
- hsa-miR-10b-5p
- hsa-miR-1247-3p
- hsa-miR-125b-5p
- hsa-miR-1270
- hsa-miR-1285-3p
- hsa-miR-1292-3p
- hsa-miR-1324
- hsa-miR-140-3p
- hsa-miR-1827
- hsa-miR-183-5p
- hsa-miR-18b-3p
- hsa-miR-196a-3p
- hsa-miR-203b-3p
- hsa-miR-20b-3p
- hsa-miR-2114-5p
- hsa-miR-2116-3p
- hsa-miR-2467-5p
- hsa-miR-27b-5p
- hsa-miR-3166
- hsa-miR-3187-5p
- hsa-miR-3188
- hsa-miR-335-5p
- hsa-miR-339-5p
- hsa-miR-3613-3p
- hsa-miR-3622b-5p
- hsa-miR-3663-5p
- hsa-miR-3664-3p
- hsa-miR-371a-5p
- hsa-miR-371b-5p
- hsa-miR-372-5p
- hsa-miR-373-5p
- hsa-miR-377-5p
- hsa-miR-3914
- hsa-miR-3975
- hsa-miR-4252
- hsa-miR-4302
- hsa-miR-4310
- hsa-miR-4316
- hsa-miR-4421
- hsa-miR-4426
- hsa-miR-4433a-3p
- hsa-miR-4509
- hsa-miR-455-3p
- hsa-miR-4647
- hsa-miR-4649-3p
- hsa-miR-4662b
- hsa-miR-4668-5p
- hsa-miR-4680-5p
- hsa-miR-4683
- hsa-miR-4695-5p
- hsa-miR-4722-5p
- hsa-miR-4733-5p
- hsa-miR-4768-3p
- hsa-miR-4793-3p
- hsa-miR-4797-5p
- hsa-miR-485-5p
- hsa-miR-5008-5p
- hsa-miR-508-5p
- hsa-miR-510-3p
- hsa-miR-510-5p
- hsa-miR-5189-5p
- hsa-miR-5197-5p
- hsa-miR-548aa
- hsa-miR-548ap-3p
- hsa-miR-548as-3p
- hsa-miR-548at-3p
- hsa-miR-548ay-3p
- hsa-miR-548t-3p
- hsa-miR-556-5p
- hsa-miR-5586-3p
- hsa-miR-5588-3p
- hsa-miR-561-5p
- hsa-miR-5690
- hsa-miR-5699-3p
- hsa-miR-593-5p
- hsa-miR-6086
- hsa-miR-6089
- hsa-miR-612
- hsa-miR-616-5p
- hsa-miR-620
- hsa-miR-6499-3p
- hsa-miR-6512-3p
- hsa-miR-6516-5p
- hsa-miR-658
- hsa-miR-661
- hsa-miR-665
- hsa-miR-6715a-3p
- hsa-miR-6720-3p
- hsa-miR-6720-5p
- hsa-miR-6746-5p
- hsa-miR-6749-3p
- hsa-miR-6771-5p
- hsa-miR-6776-3p
- hsa-miR-6801-5p
- hsa-miR-6807-5p
- hsa-miR-6808-5p
- hsa-miR-6828-5p
- hsa-miR-6830-5p
- hsa-miR-6843-3p
- hsa-miR-6848-3p
- hsa-miR-6849-3p
- hsa-miR-6851-3p
- hsa-miR-6860
- hsa-miR-6884-5p
- hsa-miR-6893-5p
- hsa-miR-7157-5p
- hsa-miR-7158-3p
- hsa-miR-759
- hsa-miR-766-3p
- hsa-miR-7703
- hsa-miR-7977
- hsa-miR-873-5p
- hsa-miR-939-3p
- hsa-miR-940
- hsa-miR-944
